# Extrapyramidal muscular rigidity

Organism: Homo sapiens
Source: DisGeNET, all sources
Class: Finding

Score 0.1 to 0.3 (11):
ADAR, HLA-DQB1, PRNP, ATP6AP2, RNASEH2A, TREX1, SAMHD1, IFIH1, RNASEH2B, OPA3, RNASEH2C

UMLS: C1852470
